ACOT4 (Homo sapiens): relations recorded in curated interaction databases

ACOT4 interacts with ESRRG (BioGRID) [PMID 33961781]; MTERF3 (BioGRID) [PMID 33961781]; PEX5 (BioGRID) [PMID 20178365].